microRNA set: Insulin processing
Species: Homo sapiens
Database: miEAA, miRPathDB Reactome mature

microRNAs (14):
hsa-miR-4804-3p, hsa-miR-2054, hsa-miR-153-5p, hsa-miR-103a-3p, hsa-miR-4524a-5p, hsa-miR-3668, hsa-miR-5007-5p, hsa-miR-7160-3p, hsa-miR-4524b-5p, hsa-miR-203a-5p, hsa-miR-582-5p, hsa-miR-382-3p, hsa-miR-7852-3p, hsa-miR-4720-3p
